Organism: Homo sapiens
Source: Harmonizome dataset GO Biological Process Annotations 2015
Set type: biological process

Genes (34):
- COL6A2 (collagen type VI alpha 2 chain)
- MGST1 (microsomal glutathione S-transferase 1)
- TRIM27 (tripartite motif containing 27)
- BRK1 (BRICK1 subunit of SCAR/WAVE actin nucleating complex)
- TRIM34 (tripartite motif containing 34)
- COL6A1 (collagen type VI alpha 1 chain)
- TRIM6 (tripartite motif containing 6)
- ASIC1 (acid sensing ion channel subunit 1)
- OTC (ornithine transcarbamylase)
- ARG1 (arginase 1)
- ALOX5AP (arachidonate 5-lipoxygenase activating protein)
- COL1A2 (collagen type I alpha 2 chain)
- C1QTNF1 (C1q and TNF related 1)
- C1QTNF2 (C1q and TNF related 2)
- PKD2L1 (polycystin 2 like 1, transient receptor potential cation channel)
- C1QTNF6 (C1q and TNF related 6)
- PNPT1 (polyribonucleotide nucleotidyltransferase 1)
- TNFRSF9 (TNF receptor superfamily member 9)
- HSF4 (heat shock transcription factor 4)
- TRIM22 (tripartite motif containing 22)
- TRPM8 (transient receptor potential cation channel subfamily M member 8)
- MIF (macrophage migration inhibitory factor)
- TRAF2 (TNF receptor associated factor 2)
- TRIM4 (tripartite motif containing 4)
- SKI (SKI proto-oncogene)
- LCN2 (lipocalin 2)
- ADIPOQ (adiponectin, C1Q and collagen domain containing)
- TRIM21 (tripartite motif containing 21)
- COL1A1 (collagen type I alpha 1 chain)
- SCARA5 (scavenger receptor class A member 5)
- PPP2CA (protein phosphatase 2 catalytic subunit alpha)
- WIZ (WIZ zinc finger)
- C1QTNF3 (C1q and TNF related 3)
- MLKL (mixed lineage kinase domain like pseudokinase)

Gene set: protein trimerization
The formation of a protein trimer, a macromolecular structure consisting of three noncovalently associated identical or nonidentical subunits. (Gene Ontology, GO_0070206)
Link: http://amigo.geneontology.org/amigo/term/GO:0070206
